Gene set: microtubule cytoskeleton (GO:0015630)
Species: Caenorhabditis elegans
Database: WormEnrichr library Coexpression Predicted GO Cellular Component 2018
Set type: genes predicted for the term from their co-expression with genes already linked to it

Genes (113):
ama-1 ani-1 apc-1 apc-17 apr-1 arid-1 aspm-1 atl-1 atm-1 bmk-1 cam-1 cbp-1 ceh-44 cls-2 cmtr-1 cnt-2 cpsf-1 depd-5 dhc-1 dna-2 dpy-28 eel-1 emb-5 evl-14 F54B3.1
gcn-2 glo-2 hcp-1 hcp-4 hcp-6 him-1 hmp-2 icp-1 isw-1 jmjd-2 klp-18 klp-19 lat-1 let-363 let-418 let-526 let-711 let-765 lex-1 lin-13 lin-5 mcm-2 mel-28 mep-1 met-2
morc-1 nmy-2 npp-10 par-4 phf-10 phkb-1 pis-1 plx-1 pole-1 pqe-1 pqn-59 prp-8 rga-3 rgr-1 rha-1 rrf-3 rsr-2 sam-10 sas-1 sax-7 scc-1 scc-2 scc-3 sel-2 sep-1
set-16 set-26 set-9 sftb-1 sin-3 smc-3 smc-4 smc-6 snrp-200 soap-1 spdl-1 spr-5 spt-5 ssl-1 taf-1 taf-2 taf-6.2 tam-1 ten-1 tftc-1 tim-1 tlk-1 top-2 top-3B tra-2
trpp-9 trr-1 ubr-4 ubr-5 unc-26 unc-40 vab-1 vps-15 wnk-1 xpd-1 xpo-1 zfr-1 zyg-9
